# O-palmitoyltransferase activity

Organism: Homo sapiens
Source: Gene Ontology annotations
Aspect: molecular function
Evidence codes: IEA electronic annotation; TAS traceable author statement

Catalysis of the transfer of a palmitoyl group to an oxygen atom on the acceptor molecule.

Genes annotated directly (1):
- LRAT (lecithin retinol acyltransferase): enables, TAS; IEA

Further genes annotated to more specific terms (3):
CPT2 CPT1A CPT1B

Identifier: GO:0016416
Parent terms: is a palmitoyltransferase activity
Child terms with annotated genes: carnitine O-palmitoyltransferase activity (3)
